mRNA splicing, via spliceosome
Dictyostelium discoideum, Gene Ontology annotations

The joining together of exons from one or more primary transcripts of messenger RNA (mRNA) and the excision of intron sequences, via a spliceosomal mechanism, so that mRNA consisting only of the joined exons is produced.

Identifier: GO:0000398
Synonyms: nuclear mRNA splicing, via spliceosome
Parent terms: is a RNA splicing, via transesterification reactions with bulged adenosine as nucleophile; is a mRNA processing
Child terms with annotated genes: spliceosomal complex assembly (11); alternative mRNA splicing, via spliceosome (2); spliceosomal snRNP assembly (17); spliceosomal complex disassembly (3); spliceosomal conformational changes to generate catalytic conformation (6); mRNA cis splicing, via spliceosome (25)
Aspect: biological process
Evidence codes: IBA biological aspect of ancestor; IC inferred by curator; IDA direct assay; IEA electronic annotation; ISS sequence or structural similarity

Genes annotated directly (12):
- capB (hypothetical protein): involved in, IDA PMID:21667333
- DDB_G0278819 (HAT repeat-containing protein): acts upstream of or within, IC | involved in, IEA; ISS; IBA
- helD (DEAD/DEAH box helicase): acts upstream of or within, ISS | involved in, IBA; IEA
- lsm4 (LSM domain-containing protein): involved in, IEA; ISS
- lsm7 (LSM domain-containing protein): involved in, IEA; ISS
- prpf38a (pre-mRNA processing factor 38): involved in, IBA; IEA
- prpf38b (pre-mRNA processing factor 38): involved in, IBA; IEA
- sf3a1 (SWAP/Surp domain-containing protein): involved in, ISS
- sf3a2 (U1-type zinc finger-containing protein): involved in, ISS
- snrpD2 (LSM domain-containing protein): involved in, ISS
- snrpE (small nuclear ribonucleoprotein E): acts upstream of or within, ISS | involved in, IEA
- txnl4a (DIM1-like protein): acts upstream of or within, ISS | involved in, IEA; ISS; IBA

Genes annotated directly: involved in, IBA (34):
- bud13 (hypothetical protein)
- bud31 (hypothetical protein)
- ctnnbl1 (armadillo-like helical domain-containing protein)
- cypE (cyclophilin-type peptidylprolyl cis-trans isomerase)
- DDB_G0268774 (hypothetical protein)
- DDB_G0269006 (C2H2-type zinc finger-containing protein)
- DDB_G0270344 (hypothetical protein)
- DDB_G0270450 (RNA recognition motif-containing protein RRM)
- DDB_G0270734 (hypothetical protein)
- DDB_G0272070 (hypothetical protein)
- DDB_G0274367 (cwfJ family protein)
- DDB_G0275203 (hypothetical protein)
- DDB_G0280259 (hypothetical protein)
- DDB_G0283901 (hypothetical protein)
- DDB_G0284587 (hypothetical protein)
- DDB_G0285233 (cwfJ family protein)
- DDB_G0289053 (RNA recognition motif-containing protein RRM)
- DDB_G0290307 (ELAVL1-like protein)
- DDB_G0290877 (hypothetical protein)
- DDB_G0293190 (hypothetical protein)
- DDB_G0293596 (hypothetical protein)
- DG1074 (RNA recognition motif-containing protein RRM)
- eftud2 (U5 small nuclear ribonucleoprotein subunit)
- helB1 (DEAD/DEAH box helicase)
- helB2 (DEAD/DEAH box helicase)
- mfap1 (microfibrillar-associated protein 1-like protein)
- morg1 (WD40 repeat-containing protein)
- nhp2l1 (U4/U6 small nuclear ribonucleoprotein)
- rnf113 (CCCH-type zinc finger-containing protein)
- sf3b2 (PSP proline-rich domain-containing protein)
- sf3b4 (RNA recognition motif-containing protein RRM)
- snrpb (LSM domain-containing protein)
- snrpB2 (U2 small nuclear ribonucleoprotein B)
- tifA (DEAD/DEAH box helicase domain-containing protein)

Genes annotated directly: acts upstream of or within, ISS (8):
- tra2 (RNA recognition motif-containing protein RRM)
- sf1 (CCHC-type zinc finger-containing protein)
- DDB_G0267796 (initiation factor eIF-4 gamma middle domain-containing protein)
- isy1 (ISY1-like protein)
- u2af2 (RNA recognition motif-containing protein RRM)
- ncbp1 (initiation factor eIF-4 gamma middle domain-containing protein)
- uap56 (ATP-dependent RNA helicase)
- prpf4 (U4/U6 small nuclear ribonucleoprotein)

Genes annotated directly: involved in, ISS; IBA (4):
DDB_G0289453, lsm5, sf3b3, snrp70

Genes annotated directly: involved in, IEA (21):
aqr, ccdc94, cwc15-1, cwc15-2, DDB_G0275859, DDB_G0276855, DDB_G0281599, DDB_G0281621, DDB_G0286361, DDB_G0288089, DDB_G0289547, nola2, prpf8, sf3a3, slu7, smu1, snrpC, snwA, stip-1, stip-2, syf2

Genes annotated directly: involved in, IEA; ISS; IBA (6):
xab2, lsm3, snrpF, lsm8, lsm6, sf3b5

Genes annotated directly: acts upstream of or within, ISS | involved in, IEA; IBA (7):
- cdc40 (WD40 repeat-containing protein)
- phf5a (PHD finger-like domain-containing protein 5A)
- plrg1 (WD40 repeat-containing protein)
- prpf3 (U4/U6 small nuclear ribonucleoprotein)
- prpf31 (pre-mRNA processing factor 31)
- prpf6 (PRP1 splicing factor domain-containing protein)
- u2af1 (CCHC-type zinc finger-containing protein)

Genes annotated directly: involved in, IEA; IBA (10):
- snrpG (LSM domain-containing protein)
- DDB_G0280363 (hypothetical protein)
- DDB_G0294559 (RNA recognition motif-containing protein RRM)
- prp19 (WD40 repeat-containing protein)
- ddx41 (DEAD box protein abstrakt)
- snrpA1 (U2 small nuclear ribonucleoprotein A')
- dhx8 (DEAD/DEAH box helicase)
- DDB_G0289933 (hypothetical protein)
- DDB_G0280121 (C2H2-type zinc finger-containing protein)
- cdc5l (myb domain-containing protein)

Genes annotated directly: acts upstream of or within, ISS | involved in, IBA (4):
ncbp2, lsm2, prp40, ubl5

Further genes annotated to more specific terms (23):
- gemin2 (component of gems 2)
- ascc3l (DEAD/DEAH box helicase)
- gemin5 (component of gems 5)
- DDB_G0278233 (hypothetical protein)
- snrpD3 (LSM domain-containing protein)
- prpf4B (DYRK family protein kinase)
- DDB_G0279317 (hypothetical protein)
- prp18 (hypothetical protein)
- sky1 (SRPK family protein kinase)
- ddx17 (DEAD/DEAH box helicase)
- crop (Luc7 family protein)
- usp39 (SAP DNA-binding domain-containing protein)
- DDB_G0283361 (hypothetical protein)
- ddx20 (DEAD/DEAH box helicase)
- DDB_G0293064 (hypothetical protein)
- DDB_G0284021 (hypothetical protein)
- cwc2 (pre-mRNA-splicing factor cwc2)
- strap (WD40 repeat-containing protein)
- prpf39 (pre-mRNA processing factor 39)
- spf27 (spliceosome-associated protein)
- sf3b1 (HEAT repeat-containing protein)
- snrpD1 (LSM domain-containing protein)
- DDB_G0269300 (hypothetical protein)
